Organism: Homo sapiens
Source: ChEA3 tissue library, upper GI
Content: genes co-expressed with the factor in samples of this tissue

Co-expressed genes (300):
SSTR5, HOXD11, XRCC6P2, NEK2P4, SLC9A3P2, VAX2, RP11-989E6.13, IQCJ-SCHIP1, SLC25A5P5, ULBP3, LHX3, TLX1, KRT9, TEX19, C1QL4, ABHD17AP4, YBX1P2, RP11-262H14.5, GJA3, AL021546.6, HOXD12, CCT5, SSU72L5, PAX7, MYBL2,
RP5-961K14.1, TIGD3, EGFR, ALX4, SCD, GEMIN8P4, SRP9P1, POTEF, HOXD13, KRT74, FOXM1, MTX1LP, SSU72L2, KLK14, CCT6A, EIF5A, COL17A1, FIBCD1, PSPHP1, DUSP5P1, HOXC13, ALG1L6P, RP11-146E13.5, YWHAZP2, TSSK6,
ANXA2P1, HSPE1P3, PLK1, RANP1, KRT8P14, CDC25B, HOXC10, PPIAP9, RP11-603B24.2, WNT3A, RP11-5P18.10, PKM, CRYBB2, CDH3, ACTL8, FAM53A, HMGA1P8, MCM7, HNRNPA3P12, AHCY, LMNB1, FAM201B, RP11-244F12.1, RP11-500M8.7, HNRNPA1P8,
PDIA3, YWHAG, FSCN1, SAPCD2, AC018641.7, INHA, CCT5P2, XRCC6, CHCHD2P8, VAV2, CHCHD2, DEFB126, YBX1, EEF1A1P16, VOPP1, RP4-641G12.4, UBQLN4P1, ALPP, POLD2P1, GOT2, NECAB2, PFN1, EIF4H, GAPDHP58, GAPDHP38,
HTR6, HDGF, SUMF2, GAPDHP65, HNRNPA3P10, CSE1L, ESPNL, WNT7B, RP11-61N20.3, RP11-540B6.2, SLC3A2, PRPS1P2, RP11-216L13.21, TSSK5P, PADI3, EN1, EIF4A1P7, EMX1, YWHAZP4, HNRNPA1P26, OR7C2, AJUBA, HSPD1, SPANXA1, SPANXA2,
KCNJ5-AS1, SNRPFP1, ACTBP1, XRCC6P5, TPX2, RANGAP1, HOXC9, KPNA2, SCDP1, EEF1A2, SLC7A5, RPSAP76, FASN, MTSS2, KRT8P13, NCAPD2, ITGA6, RP11-447H19.1, GTF2IP5, G6PD, GAPDHP69, KLK6, CTD-2033A16.2, AC078899.1, NUP210,
CTC-308K20.3, NSUN2, SPANXC, RP11-571M6.15, DARS2, ANLN, PRNP, MYOF, ZNF572, EIF5AP4, NRG1, ARTN, POTEKP, RANP6, RP11-390G14.1, CCT3, H2BW1, HSPD1P5, ANKRD63, SETP14, OXCT2, KLK9, RPL9P29, LPCAT1, FERMT1,
IRAK1, AC090945.1, KRT18P28, KRT8P48, CHCHD2P2, CCDC187, HSPE1-MOB4, ZNF488, HNRNPA1P59, OR2AG2, TPI1P2, AC097711.1, CEP55, KCNH4, PCNPP1, ACTBP2, POM121, BNIP3P11, SH2D2A, HMGA1P1, LY6E, EIF3B, PSME2P2, PKMP5, RFWD3,
MCM4, PXN, SENP3-EIF4A1, UCN2, RPN2, KRT8P7, CAV1, HNRNPA3P1, NUTM2F, HNRNPKP1, TUBB4B, ACTG1P11, ACTG1P2, ISG15, NUP188, IRX2-DT, TVP23C-CDRT4, NOLC1, GOLGA8K, RP11-630I5.1, MSN, ELF4, GAPDH, RPL7AP58, PPIAL4C,
SF3B3, NUCLEOLIN, PSPH, RP11-343C2.11, CS, LDHA, RP11-274B21.4, SLC7A8, SLC25A5, HNRNPA1P28, KRT8P18, TAS2R38, RP11-550F7.1, ST13P13, GPC1, PKDREJ, BNC1, ANXA8, ACTG1P15, RBMXP2, ST13P4, SNRPB, AC005336.4, SUPT16H, CTD-3074O7.11,
ANXA2P3, CYCSP39, ARF3, TPD52L2, TIMCCP1, EIF4A1P10, RPS2P5, MCM2, RP11-458F8.1, TUBB2BP1, LAPTM4B, RP11-815J4.7, EEF1A1P26, CAPN1, SAR1AP1, WNT10A, HOXD9, GAPDHP21, SHMT2, RCC2, LAMA5, PPP1R26, HSP90AB1, GAPDHP29, KRT8P5,
MMP14, RPL8, KDM1A, PCNA, HK2P1, ST13P3, RP11-293I14.2, ACTG1P24, ALPG, VSTM5, RP11-134K13.2, KRT8P8, GARS1, RP11-9L18.2, CYP2F2P, RP11-651P23.4, LGALS3BP, ITGB4, ATOH7, OAS3, RPS4XP3, RP3-323B6.1, RP5-850E9.3, UTP4, GART

Transcription factor: HMX1 (H6 family homeobox 1)
